# myopia 28, autosomal recessive

Organism: Homo sapiens
Source: GenCC gene-disease validity submissions

Genes (1):
- LOXL3 (lysyl oxidase like 3): limited (autosomal recessive, Ambry Genetics); strong (autosomal recessive, Ambry Genetics); limited (unknown, Labcorp Genetics (formerly Invitae)) PMID:26957899 PMID:29802726

Identifier: MONDO:0030697
